Organism: Caenorhabditis elegans
Source: WormEnrichr library GO Biological Process AutoRIF Predicted zscore
Set type: genes predicted for the term from their co-expression with genes already linked to it

Genes (199):
arcp-1, gpr-158, lron-5, tig-2, dgk-5, lgc-39, twk-43, npr-2, abts-3, aexr-3, DH11.5, ZC581.9, snet-1, nrx-1, ptl-1, unc-36, F21D12.3, gcy-15, amt-3, tmem-132, fmil-1, tbc-16, C03H5.6, ida-1, jnk-1,
aex-3, lgc-4, pde-1, pitp-1, kcnl-1, mpz-1, unc-104, lgc-56, sipa-1, shk-1, dgk-3, npr-18, unc-58, prhg-1, unc-103, F02C12.2, nca-2, T27A10.2, cdka-1, daf-7, acy-1, unc-9, srsy-2, frm-8, rga-6,
twk-17, acr-2, trk-1, mec-1, sphr-1, seb-3, unc-46, F54G2.1, kin-1, frpr-9, ift-139, ckr-2, unc-79, anoh-1, unc-10, qui-1, xbx-9, C50D2.2, cla-1, pgal-1, gar-2, tbc-8, ccb-1, snn-1, daf-37,
scd-2, gbb-1, lad-2, lgc-38, R13H7.2, F44G4.7, sol-1, pdfr-1, T06G6.3, lron-6, glr-5, str-38, R02D5.6, nlp-21, T09B9.3, osm-5, che-11, ZC443.4, ZK265.7, ilcr-1, slo-2, inpp-1, npr-29, K05F1.6, madd-4,
jip-1, sbt-1, glr-1, mfsd-6, rbf-1, nmr-1, cest-19, ncx-4, klp-13, unc-13, tbc-18, cmk-1, mec-9, flp-1, B0222.1, acr-12, glc-3, dmsr-1, dgk-1, C34B4.3, flp-9, cab-1, mec-18, che-12, lge-1,
pde-4, H10D18.1, F20A1.4, cpna-5, unc-2, nlp-99, bug-1, ser-2, unc-41, unc-18, rgs-6, nep-21, K09E4.4, gbb-2, unc-25, F10E7.9, T28D6.5, unc-77, che-3, W05H12.1, snt-4, apt-9, K02F2.5, W05F2.7, ubc-17,
unc-7, exp-2, F28E10.1, egl-2, pghm-1, acy-2, syd-1, gcy-32, Y9C2UA.1, degt-1, kvs-2, tag-180, srw-10, npr-16, lgc-58, kcnl-3, unc-80, nep-11, dop-5, H11E01.3, cah-2, tyra-3, cha-1, znf-474, nhr-158,
mgl-3, marc-5, osm-10, lim-4, Y73F8A.5, clh-2, ptp-3, dop-2, F57C7.4, kvs-3, gcy-8, unc-14, egl-21, plc-1, shl-1, mec-7, sad-1, lev-10, pll-1, F32B5.7, Y106G6G.2, lron-4, C26D10.6, dmsr-8

Gene list: calcium ion transmembrane transport (GO:0070588)
